# mitotic DNA replication checkpoint signaling

Organism: Dictyostelium discoideum
Source: Gene Ontology annotations
Aspect: biological process
Evidence codes: IBA biological aspect of ancestor

A signal transduction process that contributes to a mitotic DNA replication checkpoint.

Genes annotated directly: involved in, IBA (4):
cut5, DDB_G0279177, hus1, rad17

Identifier: GO:0033314
Synonyms: mitotic cell cycle DNA replication checkpoint; mitotic DNA replication checkpoint; S-M checkpoint; S-M DNA replication checkpoint; signal transduction involved in S-M checkpoint
Parent terms: is a DNA replication checkpoint signaling; is a mitotic DNA integrity checkpoint signaling; is a mitotic G2/M transition checkpoint
